# piRNA-mediated gene silencing by mRNA destabilization

Organism: Drosophila melanogaster
Source: Gene Ontology annotations
Aspect: biological process
Evidence codes: IDA direct assay; IEA electronic annotation; IMP mutant phenotype; NAS non-traceable author statement

A cytoplasmic post-transcriptional gene silencing pathway in which piRNAs direct the cleavage of target mRNAs. The target mRNA, often transcribed from a transposable element, is destabilized by the activity of a PIWI class endonuclease within the piRNA-induced silencing complex. This may also be accompanied by mRNA deadenylation and decapping.

Genes annotated directly (8):
- AGO2 (Argonaute 2): involved in, IMP (happens during spermatogenesis) PMID:37467338
- AGO3 (Argonaute 3): involved in, IMP (has input nanos) PMID:20953170; NAS PMID:39772737
- aub (aubergine): involved in, IMP (has input nanos) PMID:20953170; IDA (part of maternal mRNA clearance) PMID:26257181; IMP (happens during spermatogenesis) PMID:37467338; NAS PMID:39772737
- Cyp40 (Cyclophilin 40): involved in, IMP (happens during spermatogenesis) PMID:37467338
- piwi (P-element induced wimpy testis): involved in, IMP (has input nanos) PMID:20953170; IEA
- smg (smaug): involved in, IMP (has input nanos) PMID:20953170
- spn-E (spindle E): involved in, IMP (has input nanos) PMID:20953170
- twin (twin): involved in, IMP (has input nanos) PMID:20953170; IMP (part of maternal mRNA clearance) PMID:26257181

Further genes annotated to more specific terms (4):
- krimp (krimper)
- qin (qin)
- tapas (tapas)
- tej (tejas)

Identifier: GO:0140991
Parent terms: is a regulatory ncRNA-mediated post-transcriptional gene silencing; is a mRNA destabilization
Child terms with annotated genes: transposable element silencing by piRNA-mediated mRNA destabilization (8)
